Organism: Homo sapiens
Source: Harmonizome
Sets of proteins targeted by drugs by manual literature curation

Isoflurophate: ACHE, BCHE
1,6-DI-O-PHOSPHONO-D-MANNITOL: ALDOA
Radicicol: DLAT, HSP90AB1, HSP90B1, PDK3
  An antifungal macrolactone antibiotic, obtained from Diheterospora chlamydosporia and Chaetomium chiversii that inhibits protein tyrosine kinase and heat shock protein 90 (Hsp90). (Chemical Entities of Biological Interest Ontology, CHEBI_556075)
Salsalate: PTGS1, PTGS2
TZP-101: GHSR
Cycrimine: CHRM1
(1R)-1,2,2-TRIMETHYLPROPYL (R)-METHYLPHOSPHINATE: CES1, PAFAH1B3, PLA2G7
Hirulog: F2
Dacarbazine: CYP1A1, CYP2E1, PGD, POLA2
  A monocarboxylic acid amide that is 1H-imidazole-4-carboxamide which is substituted at position 5 by a 3,3-dimethyltriaz-1-en-1-yl group. It is used for the treatment of metastatic malignant melanoma, and in combination with other drugs for the treatment of Hodgkin's disease and soft-tissue sarcoma. (Chemical Entities of Biological Interest Ontology, CHEBI_4305)
N-(3-cyano-4,5,6,7-tetrahydro-1-benzothien-2-yl)-2-fluorobenzamide: MAPK10
Tioconazole: CYP19A1, CYP2C8, CYP2E1, CYP51A1
PARA-NITROBENZYL GLUTARYL GLYCINIC ACID: IGHG1
MLN-518: FLT3, PDGFD
Exenatide: GLP1R
Cyanamide: CA2
  A nitrile that is hydrogen cyanide in which the hydrogen has been replaced by an amino group. (Chemical Entities of Biological Interest Ontology, CHEBI_16698)
Porphobilinogen: ALAD
  A dicarboxylic acid that is pyrole bearing aminomethyl, carboxymethyl and 2-carboxyethyl substituents at positions 2, 3 and 4 respectively. (Chemical Entities of Biological Interest Ontology, CHEBI_17381)
ado-trastuzumab emtansine: ERBB2
PS433540: AGT, EDNRA
Troleandomycin: CYP2A6, CYP2C18, CYP3A43
Probucol: ABCA1, CES1
Tocilizumab: IL6R
Selenazole-4-Carboxyamide-Adenine Dinucleotide: IMPDH2
  A dinucleotide analogue that has formula C19H25N7O14P2Se. (Chemical Entities of Biological Interest Ontology, CHEBI_47669)
Antiproliferative Agent A771726: DHODH
Carbinoxamine: CYP2B6, CYP2C19, CYP2C8, CYP2E1, HRH1
  An organochlorine compound that is 2-(4-chlorobenzyl)pyridine in which one of the benzylic hydrogens is substituted by 2-(dimethylamino)ethoxy group. It is an ethanolamine-type antihistamine, used as its maleate salt for treating hay fever, as well as mild cases of Parkinson's disease. (Chemical Entities of Biological Interest Ontology, CHEBI_3398)
N-Trimethyllysine: CALM1, CYCS
Testosterone Propionate: AR, COMT, UGT1A1
  A steroid ester that has formula C22H32O3. (Chemical Entities of Biological Interest Ontology, CHEBI_9466)
Dexbrompheniramine: HRH1
  The (pharmacologically active) (S)-(+)-enantiomer of brompheniramine. A histamine H1 receptor antagonist, it is used (commonly as its maleate salt) for the symptomatic relief of allergic conditions, including rhinitis and conjunctivitis. (Chemical Entities of Biological Interest Ontology, CHEBI_59269)
Alseroxylon: SLC18A2
DHA-paclitaxel: BCL2
Aprindine: CALM1, ORM1, SCN5A

Collection: DrugBank Drug Targets
